Transcription factor: HNF1B (HNF1 homeobox B)
Species: Homo sapiens
Database: ChEA3 tissue library, lung
Content: genes co-expressed with the factor in samples of this tissue

Co-expressed genes (300):
CELF5, ADRB1, AC004386.4, NOVA1, CTD-2062F14.2, ADAMTS18, OPRK1, TBR1, FAM110D, GCM1, FOXB1, POM121L9P, RP11-350G24.2, MICA, ADPRHL1, RPS2P45, ALG14, OR8B5P, IFNL3P1, SLC25A48, SLITRK2, HNF4A, CRB1, MSX1, RP5-928E24.4,
RIPPLY3, ZNF66, IL1RAPL1, AICDA, AC008686.1, SYCP3, RP1-296G17.3, STAR, KB-1980E6.2, HINT3, GRIA4, DSTNP1, ARK2C, CDKL1, BLTP3A, IBA57, PPIAL4G, RP11-329N22.2, TMEM41A, GAN, RPS3AP46, RP11-628J14.1, RND2, FKBP9P1, BCL10,
ZNF688, ATP8A2, AQR, SFI1, ABC7-42418200C9.1, TMPRSS11B, DNAJB5P1, SYT12, MIR9-1HG, ZNF284, AC083899.1, AFMID, CCL16, EMX2, FAM76A, ARIH1, HS3ST3B1, ERLIN2, KLF15, FIS1, RP11-638L3.4, NIFKP4, ZNF285, NTNG2, TEDDM1,
GDF7, SGPL1, TTI2, AC002429.5, GPR35, RBBP8P1, RASA4B, SIAE, MOBP, CCNDBP1, LILRA5, CPEB1, UBE3D, KCNMB4, KDM3B, FUT2, AC074141.3, ANKRD34A, USP27X, RPS6P21, ANKS4B, ZNF3, TLCD2, PCBD2, PPIL6,
TMEM107, PAK5, SLC4A1, SCLY, BAG4, CSF2RA, UCN3, PPP1R9A, BPNT1, LYPD4, MAPKBP1, GPLD1, SIX3, PTCH2, ZNF492, XYLT2, FOXI2, FANCD2, ASGR1, ZNF638, RP11-350E12.5, PSD4, AC092638.2, ZNF286B, TCEANC,
KIF3B, RP11-503N18.5, BROX, CELF4, LMO3, ZC3H4, FKRP, MAPK9, MATCAP2, DCAKD, SERAC1, GNPTAB, LMOD2, AC004019.10, PCDHGB6, ZFR2, ANKRD62, MTHFD2P1, CICP27, CARMIL1, ETV3, RP11-333E13.4, MDGA2, SENP2, ICA1L,
DAW1, EPHA3, ZNF414, LGI1, OR7E148P, AC098614.2, TSPAN10, CDH4, OSBPL10, YEATS2, CTC1, MON1B, AFF2, SLC26A4, GTF2IRD2, C5orf63, SLC5A5, S1PR3, MYH7B, RPLP0P2, ANO5, TRMT9B, AMER3, EXOSC6, TAF1D,
USF1, STRN3, WDR31, SCUBE1, PEAK3, ST8SIA1, SLC48A1, MARCKSL1P2, H2AC12, NDUFB1, H4C11, SRGAP2B, AKIP1, CCNC, CFAP251, SUZ12P1, RP11-123C21.2, MAFA, ZNF781, CRIPT, RTCA, DBP, DPP6, ACSF2, SPMIP5,
ARGFXP1, ARHGAP44, H4C2, CCDC170, H3C12, H2BC3, RP11-252A24.2, SKIDA1, EBF1, NOVA2, MEIOC, GPATCH2, H4C1, MAS1, FOXP2, HTATSF1P1, H2AC7, AC091493.1, MIGA1, AMT, FMR1, SHF, C6orf132, ZNF578, ZNF277,
KRTAP4-16, CDC5L, SALL4, NOS1AP, KLLN, H4C13, ALDH1B1, RP1-34L19.1, UBTFL11, SLC15A1, SPAG7, METTL16, PXYLP1, PROSER3, PGPEP1, TMEM120B, RPL6P21, MSI1, GPT, CTC-479C5.12, EPB41L1, TMEM41B, GAD2, DCDC2, DEF8,
KIF12, NT5DC3, H4C9, SCRG1, CSPG5, EFR3B, SATB2, ZSWIM1, NPHP1, ENTPD8, VPS50, RHD, DLX6, SUMO2P17, RP5-964H19.2, FGFR4, HS3ST4, GSTO2, RREB1, NKAP, SLC30A7, CRELD2, PMEL, SLC25A16, OAZ3,
SULT1C2, FGF18, PM20D2, GGT1, SULT1A1, ADCYAP1R1, EMCN, LCE1B, DMRTB1, MNX1, RP11-527L4.9, ERBB4, CNGB1, GJB1, AP1S3, E2F3P2, RP1-62D2.4, ANXA4, AC013470.8, LASP1NB, RP1-131F15.2, ZNF623, DACT3, TCEANC2, FBXO48
